Gene set: nfyb
Species: Homo sapiens
Database: Harmonizome dataset GeneRIF Biological Term Annotations
Description: nuclear transcription factor Y, beta. The protein encoded by this gene is one subunit of a trimeric complex, forming a highly conserved transcription factor that binds with high specificity to CCAAT motifs in the promoter regions in a variety of genes. This gene product, subunit B, forms a tight dimer with the C subunit, a prerequisite for subunit A association. The resulting trimer binds to DNA with high specificity and affinity. Subunits B and C each contain a histone-like motif. Observation of the histone nature of these subunits is supported by two types of evidence; protein sequence alignments and experiments with mutants. [provided by RefSeq, Jul 2008] (NCBI Entrez Gene Database, 4801)
Set type: biological term
Association: gene-biological term associations from literature-supported statements describing functions of genes
Measurement: association by literature curation

Genes (7):
CDC25B, CIITA, ECE1, EP300, IER5, NFYA, NFYB
